Organism: Rattus norvegicus
Source: Gene Ontology annotations
Aspect: biological process
Evidence codes: IDA direct assay; IEA electronic annotation; ISO sequence orthology

Genes annotated directly (4):
- Slc22a2 (solute carrier family 22 member 2): involved in, ISO
- Slc38a1 (solute carrier family 38, member 1): involved in, IDA (has input L-cysteine; has input L-alanine; has input L-asparagine; has input L-serine; has input L-glutamine) PMID:12684517
- Slc47a1 (solute carrier family 47 member 1): involved in, ISO
- Slc7a2 (solute carrier family 7 member 2): involved in, ISO

Genes annotated directly: involved in, IEA (9):
Slc25a45, Slc7a12l1, Nat3, Slc38a11, Slc43a2, Slc7a15, Slc38a8, Slc7a10, Slc38a10

Further genes annotated to more specific terms (61):
- Arl6ip5 (ARF like GTPase 6 interacting protein 5)
- Cln3 (CLN3 lysosomal/endosomal transmembrane protein, battenin)
- Cln8 (CLN8, transmembrane ER and ERGIC protein)
- Epm2a (EPM2A glucan phosphatase, laforin)
- Grik1 (glutamate ionotropic receptor kainate type subunit 1)
- Grm1 (glutamate metabotropic receptor 1)
- Kcnj10 (potassium inwardly-rectifying channel, subfamily J, member 10)
- Lrrc15 (leucine rich repeat containing 15)
- Mfsd12 (major facilitator superfamily domain containing 12)
- Ntsr1 (neurotensin receptor 1)
- Psen1 (presenilin 1)
- Slc11a1 (solute carrier family 11 member 1)
- Slc13a3 (solute carrier family 13 member 3)
- Slc15a4 (solute carrier family 15 member 4)
- Slc17a6 (solute carrier family 17 member 6)
- Slc17a7 (solute carrier family 17 member 7)
- Slc17a8 (solute carrier family 17 member 8)
- Slc1a1 (solute carrier family 1 member 1)
- Slc1a2 (solute carrier family 1 member 2)
- Slc1a3 (solute carrier family 1 member 3)
- Slc1a4 (solute carrier family 1 member 4)
- Slc1a5 (solute carrier family 1 member 5)
- Slc1a6 (solute carrier family 1 member 6)
- Slc1a7 (solute carrier family 1 member 7)
- Slc25a12 (solute carrier family 25 member 12)
- Slc25a13 (solute carrier family 25 member 13)
- Slc25a15 (solute carrier family 25 member 15)
- Slc25a18 (solute carrier family 25 member 18)
- Slc25a2 (solute carrier family 25 member 2)
- Slc25a22 (solute carrier family 25 member 22)
- Slc25a29 (solute carrier family 25 member 29)
- Slc38a2 (solute carrier family 38, member 2)
- Slc38a3 (solute carrier family 38, member 3)
- Slc38a4 (solute carrier family 38, member 4)
- Slc38a5 (solute carrier family 38, member 5)
- Slc38a6 (solute carrier family 38, member 6)
- Slc38a9 (solute carrier family 38, member 9)
- Slc3a1 (solute carrier family 3 member 1)
- Slc3a2 (solute carrier family 3 member 2)
- Slc43a1 (solute carrier family 43 member 1)
- Slc66a1 (solute carrier family 66 member 1)
- Slc6a14 (solute carrier family 6 member 14)
- Slc6a20a (solute carrier family 6 member 20a)
- Slc6a20b (solute carrier family 6 member 20b)
- Slc7a1 (solute carrier family 7 member 1)
- Slc7a11 (solute carrier family 7 member 11)
- Slc7a13 (solute carrier family 7 member 13)
- Slc7a3 (solute carrier family 7 member 3)
- Slc7a3l1 (solute carrier family 7 member 3 like 1)
- Slc7a4 (solute carrier family 7, member 4)
- Slc7a5 (solute carrier family 7 member 5)
- Slc7a6 (solute carrier family 7 member 6)
- Slc7a7 (solute carrier family 7 member 7)
- Slc7a8 (solute carrier family 7 member 8)
- Slc7a9 (solute carrier family 7 member 9)
- Taf7 (TATA-box binding protein associated factor 7)
- Tmem44 (transmembrane protein 44)
- Ttyh1 (tweety family member 1)
- Ttyh2 (tweety family member 2)
- Ttyh3 (tweety family member 3)
- Ucp2 (uncoupling protein 2)

GO term: L-alpha-amino acid transmembrane transport
The directed movement of L-alpha-amino acid across a membrane by means of some agent such as a transporter or a pore.
Identifier: GO:1902475
Parent terms: is a amino acid transmembrane transport; is a L-amino acid transport; is a carboxylic acid transmembrane transport
Child terms with annotated genes: L-glutamate transmembrane transport (29); L-aspartate transmembrane transport (12); L-histidine transmembrane transport (6); L-kynurenine transmembrane transport (1); L-ornithine transmembrane transport (7); L-lysine transmembrane transport (10); L-cysteine transmembrane transport (4); L-valine transmembrane transport (1); L-leucine import across plasma membrane (5); L-glutamine import across plasma membrane (5); L-asparagine import across plasma membrane (1); L-serine import across plasma membrane (3); L-arginine transmembrane transport (18); L-proline transmembrane transport (3); L-tryptophan transmembrane transport (1); L-alanine transmembrane transport (5)
